dihydrofolate biosynthetic process
Schizosaccharomyces pombe, Gene Ontology annotations

The chemical reactions and pathways resulting in the formation of dihydrofolate, the dihydroxylated derivative of folate.

Identifier: GO:0006761
Synonyms: 7,8-dihydrofolate biosynthesis; 7,8-dihydrofolate biosynthetic process; dihydrofolate anabolism; dihydrofolate biosynthesis; dihydrofolate formation; dihydrofolate synthesis
Parent terms: is a folic acid-containing compound biosynthetic process; is a dicarboxylic acid biosynthetic process; is a dihydrofolate metabolic process
Aspect: biological process
Evidence codes: IEA electronic annotation

Genes annotated directly (1):
- fol3 (folylpolyglutamate synthase): involved in, IEA
